cfa-miR-146a
Canis lupus familiaris, miRDB v6.0

Method: targets predicted by MirTarget, scored from 50 to 100; a score above 80 is most likely real

Predicted targets, score 80 to 90 (29):
BAIAP2L1 TET2 THAP5 PTPRA CDS1 BCORL1 KBTBD3 DNAJB4 HORMAD1 TRAF6 DCAF12 NEMP1 GIT2 VAPA SPTLC3 DDIT4L NPC2 CMC1 NUDT12 DEPTOR CD80 CCDC87 APPL1 HIPK3 ADO
SHKBP1 ERBB4 C1H9orf40 SLC11A2

Predicted targets, score 90 to 100 (10):
- SEC23IP (SEC23 interacting protein)
- UNC5C (unc-5 netrin receptor C)
- AHCYL2 (adenosylhomocysteinase like 2)
- NOVA1 (NOVA alternative splicing regulator 1)
- GHITM (growth hormone inducible transmembrane protein)
- HNRNPD (heterogeneous nuclear ribonucleoprotein D)
- NUMB (NUMB endocytic adaptor protein)
- MMP13 (matrix metallopeptidase 13)
- F2 (coagulation factor II, thrombin)
- IRAK1 (interleukin 1 receptor associated kinase 1)

Transcript models since retired from RefSeq, score 80 or more (61):
- XM_539696
- XM_005621107
- XM_005628338
- XM_014107946
- XM_537065
- XM_005615394
- XM_014120565
- XM_014108962
- XM_005615393
- XM_014107535
- XM_005636318
- XM_014107422
- XM_014107948
- XM_862810
- XM_005616232
- XM_014116040
- XM_014107945
- XM_847523
- XM_014114308
- XM_014116042
- XM_005636319
- XM_014107421
- XM_014107947
- XM_014112120
- XM_005618042
- XM_005641794
- XM_014110418
- XM_005618870
- XM_014107944
- XM_005623627
- XM_005619856
- XM_014122479
- XM_858808
- XM_014110913
- XM_014112116
- XM_844277
- XM_014111544
- XM_014118601
- XM_005629719
- XM_003435341
- XM_005619857
- XM_005628337
- XM_005619844
- XM_005636827
- XM_014107423
- XM_014110482
- XM_005636832
- XM_014107420
- XM_533278
- XM_014114543
- XM_535021
- XM_014108638
- XM_005629164
- XM_005629163
- XM_005636316
- XM_005641793
- XM_005630820
- XM_005630737
- XM_014122225
- XM_014108637
- XM_005618044
